Organism: Homo sapiens
Source: ChEA3 tissue library, ovary
Content: genes co-expressed with the factor in samples of this tissue

Co-expressed genes (300):
WFDC11, ZNF177, ZNF10, CTD-2381F24.1, CLDN18, OR7E159P, RP11-30P21.2, RP11-760D2.13, MTND5P35, RP11-64C12.3, RP11-91J3.1, RP11-665E10.5, RP11-629B11.4, H2AZP4, MTCO2P11, TRIM60P18, TRAV1-1, DPRXP3, RP11-428G5.7, CTD-2014N11.2, VN1R76P, CEACAMP9, OR4A41P, RP11-395A23.1, OR7E89P,
MKNK2P1, ZPBP2, ZSWIM5P1, MFSD1P1, RP11-688H10.1, XPO6P1, EFCAB14P1, GCSHP2, CTD-3018O17.6, SPATA31D2P, OR5B3, KRT18P51, ZFRP1, PMS2P4, TMEM196, FTH1P22, KLHL10, OR4E2, RP11-864G5.1, RP11-365D9.1, RP11-503N18.5, MED15P6, RP11-1082I11.2, RP11-369K16.1, SKP1P3,
PIGUP1, CDC27P1, RPL23AP25, SRPK2P1, CTD-2158P22.1, ANKDD1B, ZNF224, BCAS2P2, AC004987.9, DNAJC8P1, PBX2P1, ANKK1, OR6V1, TMEM207, MTND1P28, OR7E116P, UBE2V1P6, FABP2, RP11-18M17.1, P2RY10, VPS54, SEPTIN14P19, RP11-69L16.6, ZNF75BP, ARHGAP40,
SPANXN1, CD33, RPL10AP1, ASCL3, RPL7AP26, RPL36AP43, ZNF90P1, LINC00266-2P, KRT8P31, OSTCP8, OR14J1, AC105342.1, YWHAQP5, MTND5P6, DPH3P1, DDX43P1, ITM2BP1, RP11-23F23.3, HNRNPA1P49, AC009963.5, IL17RE, AE000660.4, METTL14, ZNF831, RP13-401N8.3,
STOX1, AC019070.1, TRAV8-3, TMX2-CTNND1, SCLY, POLE, GAPDHP71, BTBD10P1, GLIPR1L2, AACSP1, CYP2A7, PLD4, OR4A19P, TMA16P2, CFAP91, RP11-288K12.1, RP11-382B18.3, ZNF605, MYT1, FHIT, SYNPR, RTEL1P1, ANGEL2, AC090602.2, HNRNPA3P11,
GTF2IRD2P1, FPGT-TNNI3K, RP3-499B10.3, RP11-157J24.1, C3orf86P, KRT37, RUFY3, ZNF84, RGS17, CSMD2, FAR1P1, BRAP, PTGES3L, PRKG1, RP4-593M8.1, SHANK1, KCNK4, SENP6, RP3-425P12.4, RP13-104F24.1, AC005517.3, KRT19P2, SH2D4A, MTND5P7, ZNF274,
GPR82, LRRC39, ZNF350, SLC9A8, KRTAP3-1, SMAP2, RP11-449H3.1, AC156455.2, FAM3A, MT1B, RP11-686G8.1, CD300LD, RPL29P25, GFI1B, RP11-419C5.2, XXBAC-BPG181M17.5, PTTG2, AC000367.1, EGFEM1P, ZG16, CCSER1, RP11-553D4.2, CASTOR3P, OR4K7P, OR2A13P,
ZNF763, ZNF528, CTD-2313D3.1, RP11-175P13.3, SEC13P1, NADK2, WDR11, RIPPLY3, AKAP10, ATP6V0A4, RP5-1063M23.3, YWHAEP7, RP11-309P22.1, URGCP, KCNN2, SP3P, CLEC3A, PTPN18, ZNF280A, ZCWPW1, MROH1, RP11-3K24.1, POMK, SNX30, ATF7IP2,
AC093106.4, BP-2171C21.6, NUP98, PDXDC2P, CACNG8, CDK10, RP11-235D19.4, SLC25A52, AL023875.1, RP11-486B10.4, TBCK, CD28, SNAPC5, ABC7-42418200C9.1, EIF3EP2, CYP4F12, DHDDS, RP11-749H20.3, ATG12, MFAP3L, TRBV12-4, SPARCL1, CTD-2024I7.1, AK3P5, CD8B,
ANKRD50, RP11-690D19.4, ZNF33BP1, ERBB2, RLIMP1, CENPBD1P, PLA2G4C, TUT7, SSX1, AC010287.1, N4BP2L2, MED17, RESF1, FAM133DP, CCP110, TRMT9B, TIGD1, TRIM6, SWT1, EIF2B1, OR13Z3P, PANK2, GOLGA6L17P, ERCC6L2, ZRANB3,
ACSF3, CHSY3, ENSAP2, PCBD2, RP1-292B18.1, TEX55, CCL23, AL592183.1, APOBEC3D, CTD-2331H12.8, RP11-597D13.7, EEF1DP4, ZNF141, AC009967.3, RP11-146E13.5, EBF2, PRR13P5, ADAM3A, NXNL2, MRPS31, RBP7, USP32P1, IMPDH1P6, KRT18P37, TSC1,
FXYD7, ZNF432, PTPRB, CTD-3006G17.2, RP11-432B6.3, ATL3, KCNG4, ZFAT, LRRC37BP1, GUCA1A, AKAP4, UBXN8, ZKSCAN3, KCNAB1, GUCA1C, RP11-515C16.1, CSNK1E, PIK3AP1, JAKMIP1, USP29, PHB1P7, DFFBP1, ZNF649, PTPN5, ZNF37BP

Transcription factor: ZNF841 (zinc finger protein 841)
